CDX4 (caudal type homeobox 4)
Homo sapiens, ChEA3 tissue library, fibroblast

Content: genes co-expressed with the factor in samples of this tissue

Co-expressed genes (300):
SIT1, CUZD1, BTBD17, CHGA, TMEM151B, HTR1A, AIF1L, CLDN6, ORM2, GET1P1, CENPVL3, XKR7, LSR, HCN4, RCOR2, KCNQ2, PCDH1, POLR3G, VRTN, FGFBP3, DAZL, CNMD, LRRN1, CAMKV, ZFP42,
CBX2, TENT5B, CD24, IGDCC3, MYCN, LARGE2, OPTC, SCG3, NXPH2, MAL2, GRIK5, PNMA3, PRSS8, PRKCG, TMEM125, ZSCAN10, TRBV27, SEMG1, UGT3A2, CST11, SINHCAF, N4BP3, NKAIN1, MT1H, SALL2,
FAM181A, UNC13A, FEZF1, LY6L, LINGO1, EPHA1, ZIC2, COL26A1, AP1M2, VANGL2, FOXD3, GPRIN2, HSD11B2, SEPHS1, GABRB3, PNLIPRP2, LIN28B, ACTN3, NECTIN1, RIMS4, IGLON5, IGSF9, SLC16A1, KCNK5, CRABP1,
CXADR, ALPL, CLDN7, RNF44, YBX2, ADRA2B, CGN, PRR36, TMEM114, TAFA4, DENND1C, SLC16A9, NKX1-2, SPTBN2, SPINT1, LIN28A, MAP7, GDPD2, TNFRSF8, SYT3, STK26, KDR, NLGN4X, USP44, PALM3,
NMRK2, SNRPN, KDF1, EPCAM, CHST4, PDZD4, PTPRZ1, CACNG5, ERBB2, PROM1, SBK1, F11R, ADD2, FGFR2, CCDC177, TERF1, PHC1, APELA, TMEM278, ZDHHC22, PLA2G3, KLHDC7A, CCDC88C, HTR7, EPHX3,
CDH1, WSCD1, GPC4, RCC2, GLDC, WNK2, TSTD1, SMPDL3B, UGP2, CBLC, ESRP1, CACNA2D2, LCK, SALL4, RP11-544M22.13, MEX3A, TMEFF1, IGSF9B, LHFPL4, DCAF12L1, GAL3ST3, MEGF10, KIF21B, SLC29A1, TTC9,
PIM2, PSIP1, KLKB1, LPCAT1, HAS3, SYT6, ANO9, TUBB2B, CRIPTO, IQGAP2, L1TD1, IGSF21, MMP25, MAT1A, SLC7A3, SLC7A8, CYP2S1, RBM47, NMU, PROKR2, IGF2BP1, SCNN1A, BEND4, KIRREL2, TDRP,
CRIP3, TMSB4Y, CENPV, CRYBG2, JPH1, CRMP1, CRYGEP, KLHL23, CDH3, CCNB1IP1, TUNAR, RIMS3, GLT1D1, COL9A3, FABP6, HMGCR, KIF26A, ADCY5, ARID3B, PRSS45P, JPH3, ARHGAP45, GH2, CRB2, JPH4,
TRIM24, DSG2, GPR19, JARID2, IGF2BP3, SOX2, PROKR1, CARD11, PLEKHG4B, FXYD6, OTX2, CACNG7, MARCKSL1, AC243734.1, SORL1, CECR2, PODXL, PATZ1, BNIP3P9, ZIC3, DEPDC1B, SMO, ST14, ST6GALNAC3, NALF2,
SEMA5B, SOX13, HOOK1, CGNL1, DUSP16, LRATD2, GCNT2, BCL9, CLDN3, LRRC61, MBTD1, CACNA1B, TC2N, CELSR3, DSC2, GALNT17, SLC37A1, DHCR24, CUX2, FAM131B, MCRIP2P1, MFSD6L, C13orf42, GRB7, POU3F1,
UNG, GPR25, DDR1, ETV4, DLGAP3, ST6GAL1, OLFM1, ZBED10P, TBL1Y, ARHGEF16, FAM169A, FHDC1, IL17RD, TRAPPC13P1, ZNF423, PRKCQ, CHD7, KRTCAP3, AASS, TRIM71, ARHGAP4, PALD1, TEAD2, CDC42BPG, SSTR3,
HMGB3, ANOS1, COBL, B3GNT7, CDS1, RP11-392E22.3, RPS3A, RAB11FIP4, SYNDIG1L, VASH2, GPC3, MSX2P1, GRID2, PHF21B, ADGRG5, CDK18, NIPSNAP1, NLN, GJA1, SALL3, AGPAT5, SEMA4D, GPT2, NKAIN4, NASP
